Organism: Homo sapiens
Source: ChEA3, ARCHS4 co-expression library
Content: the 300 genes whose expression follows the factor's most closely across public RNA-seq samples

Co-expressed genes (300):
POU4F3, CYP26B1, TMEM158, GFI1, KCNH6, LHX3, CCER2, NBL1, PDGFRB, DRGX, LTBP3, FAM89B, HTRA3, COL6A1, FAM20C, ISLR, BDKRB2, COL6A2, ADRA2B, SKOR1, TRIM8, VASN, ITGB5, THBS2, HIC1,
KRT20, CD248, MMP14, GJD3, LOXL4, SHC1, INSM1, USH2A, SH3PXD2A, SSC5D, ANPEP, EMILIN1, CLMP, HSPA2, CAPN5, TMEM119, CA7, GNA11, CLCA1, AMIGO3, WNT9A, CDX1, CDC42BPG, LGALS4, MICALL2,
PHGR1, GPC1, GFY, GPA33, SH3GL1, SLC20A1, TWIST2, LOXL1, ZNF385A, SQSTM1, MYO1D, MYO1A, B4GALNT3, LIMA1, LHX9, THBD, ZG16, BTNL3, HSD11B2, CDHR5, MOGAT2, PLEKHA6, PRR15L, HEPACAM2, KIAA1755,
EVA1B, IRS1, FOXO6, SHOX2, KIF19, MEP1A, MISP, PDLIM4, CRACR2B, TMIGD1, FN1, LTBP1, CDHR2, DLX4, RAB11FIP5, CDKN2C, GUCA2A, EPS8L3, ADAMTSL1, MUC13, ACE, CDH17, CDC42EP5, CES2, GUCY2C,
HMGA1, CLRN3, CHP2, FAM3D, COL6A3, AMN, BDKRB1, PHC2, ST6GALNAC1, ENTPD8, MYO1B, ATP8B2, PLXNB2, ADAM11, BTNL8, RHBDF1, VDR, INPPL1, IGFBP4, SOWAHA, SI, SLC5A1, RRAD, TSPAN8, ADGRA2,
GPR153, PLCB3, SLC6A19, ZMIZ1, HOXB5, MEP1B, ISX, SLC10A2, XPNPEP2, ARSI, NFIX, DEFA6, KIF26A, ENPEP, MMP2, MGAT4B, EPS8, ACE2, HHLA2, HEPH, PLS1, ALDOB, HNF4G, FABP2, SPINK4,
SDF4, NHERF4, CDKN2B, ADAMDEC1, CPO, SLC26A3, BAIAP2L2, SSBP4, MXRA8, SLC39A5, TRIOBP, TLX3, HS3ST3A1, CREB3L1, RRBP1, POU4F1, GUCA2B, PPP1R14D, APOBEC1, PIK3R2, CLIC4, IGFBPL1, ZCCHC24, NXPE4, SLC9A1,
OAF, ITPKA, TMEM54, LZTS2, BCAR1, FUT3, FABP1, CDX2, NEURL1B, DPEP1, ATP1A1, PRAP1, TM4SF20, TIMP1, DACH1, TNFSF18, IHH, TMSB4XP4, DVL1, TMEM253, MUC17, RASD2, GBA3, SEL1L3, NAALADL1,
OLIG3, PLA2G2A, TFF3, ARHGAP23, SEPTIN9, SNED1, ITLN2, HDLBP, SCNN1A, SLC13A2, UPF1, PLEC, PCDHGA12, SLC7A9, FABP6, NRP1, ANXA11, CIC, SDCBP2, ADGRG7, DHRS11, REG4, TTYH3, SLC9A3, IGFBP3,
VIL1, RCN3, CORO2A, MID1IP1, RFX8, TRIM15, MS4A12, SZRD1, CLDN7, DGAT1, PTK7, MTTP, SERINC2, PTPRH, CD81, IGHA2, CASZ1, MUC3A, KCNK2, AHNAK2, TM6SF2, PRRX2, CORO2B, LYPD8, CLCA4,
AHDC1, DVL3, PNPLA2, RBP2, AOC1, CLEC18C, CDC42EP4, B3GNT3, B3GNT9, PIP5K1C, ABL1, CEP170B, CDKN1A, SLC23A1, NXPE1, TUBAL3, PEG3, URAD, TMEM238L, SLC25A22, USH1C, SREBF2, RCOR2, CXXC5, H1-0,
MYO15A, TPRN, NR1I2, S100A16, DEFA5, LRRC59, MAST2, LRRC66, TWIST1, JUND, CREB3L3, PDXP, ACSL5, INF2, CHPF, SLC15A1, EPCAM, RTN4, PIGR, EFS, GPRIN1, NLRP6, PYY, ESRRA, COL9A2

Transcription factor: ATOH1 (atonal bHLH transcription factor 1)
